# bronchus carcinoma

Organism: Rattus norvegicus
Source: Rat Genome Database disease ontology annotations
Further genes annotated only to more specific terms: 2280
Evidence codes: ISO sequence orthology

A bronchus cancer that has material basis in epithelial cells.

Genes annotated directly (4):
- Gstp1 (glutathione S-transferase pi 1): ISO PMID:10749130
- Icam1 (intercellular adhesion molecule 1): ISO PMID:18764914
- Il10 (interleukin 10): ISO PMID:8030748
- Il1rn (interleukin 1 receptor antagonist): ISO PMID:8030748

Identifier: DOID:3904
Synonyms: BC - bronchogenic carcinoma; Bronchial Carcinoma; bronchial carcinomas; Bronchogenic Carcinoma; bronchogenic carcinomas
Parent terms: is a bronchus cancer; is a carcinoma
Child terms with annotated genes: lung non-small cell carcinoma (2256); lung small cell carcinoma (90)
